Organism: Xenopus laevis
Source: Gene Ontology annotations
Aspect: biological process
Evidence codes: IEA electronic annotation

Genes annotated directly (1):
- pdcd6.L (programmed cell death 6 L homeolog): acts upstream of or within, IEA

Further genes annotated to more specific terms (10):
cpne1.L, cpne1.S, cpne2.S, cpne3.L, cpne3.S, rasa4.L, rasa4.S, rasal1.L, slc25a24.L, slc25a24.S

GO term: response to calcium ion
Any process that results in a change in state or activity of a cell or an organism (in terms of movement, secretion, enzyme production, gene expression, etc.) as a result of a calcium ion stimulus.
Identifier: GO:0051592
Synonyms: response to Ca2+ ion
Parent terms: is a response to metal ion
Child terms with annotated genes: cellular response to calcium ion (10)
